# SCX (scleraxis bHLH transcription factor)

Organism: Homo sapiens
Source: ChEA3 tissue library, colon
Content: genes co-expressed with the factor in samples of this tissue

Co-expressed genes (300):
METRN, RFNG, NENF, HRAS, CCDC85B, SAMD1, PRR22, HES4, THOC6, LRRC45, SELENOO, ECI1, GCAT, ZNHIT2, ANAPC2, DXO, P2RY11, ATP5F1D, INAFM1, FAAP100, IRF2BP1, PTDSS2, PGP, KLHL17, EMC9,
SLX9, ZNF205, TRIM11, YJEFN3, LRFN4, C1orf159, LRRC14, TSR3, SARS2, ZGLP1, ASIC3, ZFTRAF1, DCST2, UQCC4, RPS6KA4, BOP1, DPP7, ABHD16B, ZNF668, CTU2, RNF208, NME3, RBM10, OXLD1, PPP1R14B,
MED26, INTS11, TEDC1, CDC34, FKBPL, PAXX, BCL7C, MRPL38, FAU, XAB2, POLRMT, MROH6, CDH24, NCAPH2, MRPL41, DRD4, OGFOD3, WDR46, SPRN, ZNF579, GPS1, MAFK, TMEM160, OVGP1, ZNF598,
TMED1, MBD3, INPP5E, TCF25, DVL1, RHBDL1, NDUFB7, CDT1, STX10, DNLZ, ATAD3B, C1orf35, EXOSC4, FBXL15, GTF2H4, CEMP1, PUF60, FOXD1, BUD23, UCN, AURKAIP1, NDUFS6, WFIKKN1, VPS4A, CDC37,
P4HTM, SLC66A1, H2AX, BYSL, ADAMTS13, CLPP, FIBP, MRPL54, SCRIB, CPLX1, GADD45GIP1, HMG20B, TBCD, TSEN54, DUS1L, SAC3D1, PTGES2, ATAD3A, KIFC2, RHBDD3, SRRT, TXNL4A, NOC4L, TMEM203, CCDC124,
TMEM147, RPL18, BRAT1, PIDD1, WRAP73, RPS19BP1, SIVA1, F12, ZACN, ADGRB1, LRP3, MRPS34, NSUN5P2, ERI3, THOP1, CTB-50L17.10, SNAPC4, COPRS, SLC33A2, RHPN1, DAZAP1, MZT2A, ZNF524, NSUN5, COMTD1,
HAGHL, EHMT2, AMH, HGS, TOP1MT, MVB12A, KTI12, PSMD13, YRDC, PTOV1, ZIC2, SLC39A3, NUBP2, NELFA, RPL8, RECQL4, ALYREF, NAPRT, RPUSD2, TIMM44, EEF1D, CBX8, EIF3G, ZNF768, MAN1B1,
PNKP, INTS1, MRPL28, SYMPK, ASB6, ZNF581, ZMYND19, LRSAM1, CFAP144, KRTAP2-3, NDUFAF8, NOC2L, MIB2, MRPS26, RPS19, SPOUT1, SSNA1, RPP21, NELFB, GPAA1, MUM1, SNRPB, KCNT1, PIGQ, ARMC5,
FAM229A, DALRD3, TMSB10, RPL24, NAT9, EID2, STK11, TNFRSF18, TPRA1, BTBD6, TRIR, RPL3P4, PPP4C, ARL16, SLC66A2, HSF1, CD2BP2, LYG1, RPS21, ACD, DUSP4, FO538757.1, ABCA2, ARMC7, GJB3,
ZNF263, DYNC2I2, POMGNT2, ESS2, RP11-426L16.10, SLC52A2, AKR7A2, ELOF1, TMEM201, KAT2A, APRT, CILP2, CST6, RRP9, MZT2B, NUDT1, MYPOP, KLHDC4, SH3GL1P3, MFSD12, TOP3BP1, EME2, ACOT7, RTN4RL2, FASTKD4,
PSMB7, CIB2, ATG4B, CBARP, NR2C2AP, NAA10, MTFP1, TIMM29, CYP21A2, TBC1D10B, WASHC1, NMRAL1, ADGRL1, LCAT, UNC45A, HDHD5, NFKBIL1, USP5, NCLN, RP11-350O14.18, SAP30BP, ARFGAP1, GTPBP6, LRP5L, ARF5,
IER5L, DAGLB, FAHD2CP, TMEM52, AC037482.2, TRAF4, SSU72, NT5C, AC005559.3, GET3, CPSF1, ZDHHC11, MAP2K2, PDF, TRMT112, POLD1, AMIGO3, UBE2S, MLST8, NPM3, FBXL6, MAP2K7, ARHGAP39, PPP1R35, DNAJC30
